negative regulation of autophagic cell death
Macaca mulatta, Gene Ontology annotations

Any process that stops, prevents or reduces the frequency, rate or extent of autophagic cell death.

Identifier: GO:1904093
Synonyms: down regulation of autophagic cell death; down regulation of programmed cell death by macroautophagy; down-regulation of autophagic cell death; down-regulation of programmed cell death by macroautophagy; downregulation of autophagic cell death; downregulation of programmed cell death by macroautophagy
Parent terms: is a negative regulation of programmed cell death; is a regulation of autophagic cell death
Regulates: negatively regulates autophagic cell death
Aspect: biological process
Evidence codes: IEA electronic annotation

Genes annotated directly (2):
- LAPTM5 (lysosomal protein transmembrane 5): involved in, IEA
- TREM2 (triggering receptor expressed on myeloid cells 2): involved in, IEA
